# CD4+ T Cell Stomach Human

Organism: Homo sapiens
Source: Enrichr library CellMarker 2024
Set type: marker genes of a cell type
Resource: http://bio-bigdata.hrbmu.edu.cn/CellMarker/

Genes (24):
CD2, CD3D, CD3E, CD3G, CD4, CD40LG, EIF3E, FYB1, GIMAP7, IL7R, LDHB, LEF1, LTB, NBEAL1, NCOR2, NOSIP, PTPRC, RPL30, RPL34, RPL7, RPL9, RPS3A, RPS6, TCF7
